Organism: Rattus norvegicus
Source: Gene Ontology annotations
Aspect: biological process
Evidence codes: IEA electronic annotation; ISO sequence orthology; ISS sequence or structural similarity

Genes annotated directly (2):
- Dnase1 (deoxyribonuclease 1): involved in, ISO; ISS PMID:29191910
- Dnase1l3 (deoxyribonuclease 1L3): involved in, IEA; ISO; ISS PMID:29191910

Further genes annotated to more specific terms (2):
- Cxcl6 (C-X-C motif chemokine ligand 6)
- Sell (selectin L)

GO term: regulation of neutrophil mediated cytotoxicity
Any process that modulates the rate, frequency or extent of neutrophil mediated killing of a target cell, the directed killing of a target cell by a neutrophil.
Identifier: GO:0070948
Synonyms: regulation of neutrophil mediated cell killing
Parent terms: is a regulation of leukocyte mediated cytotoxicity; is a regulation of myeloid leukocyte mediated immunity
Regulates: regulates neutrophil mediated cytotoxicity
Child terms with annotated genes: regulation of neutrophil mediated killing of symbiont cell (1); positive regulation of neutrophil mediated cytotoxicity (1)
